# Mullerian duct regression

Organism: Rattus norvegicus
Source: Gene Ontology annotations
Aspect: biological process
Evidence codes: IBA biological aspect of ancestor; IEA electronic annotation; IMP mutant phenotype; ISO sequence orthology; ISS sequence or structural similarity; TAS traceable author statement

The process in which the Mullerian ducts, primordia of the oviducts, uterus and upper vagina, undergo regression in male embryos.

Genes annotated directly (4):
- Bmpr1a (bone morphogenetic protein receptor type 1A): acts upstream of or within, ISO
- Smad9 (SMAD family member 9): involved in, IMP PMID:16687449
- Amh (anti-Mullerian hormone): involved in, TAS PMID:1572639; ISS; IBA; IEA; 1 more
- Smad5 (SMAD family member 5): involved in, IMP PMID:16687449

Identifier: GO:0001880
Parent terms: is a developmental process involved in reproduction; is a anatomical structure regression; part of male sex differentiation
